Organism: Homo sapiens
Source: DisGeNET, all sources
Class: Mental or Behavioral Dysfunction

Score 0.3 or more (10):
APOE, IL6, IGF1, SLC6A3, CXCL8, DRD2, DRD3, IL1RN, TH, LIF

Score 0.1 to 0.3 (15):
SLC25A13, CALM1, CALM2, CALM3, KRIT1, CRP, DNMT1, MT-TE, PRDX1, PNN, SRPX, FIG4, MMACHC, CAMKMT, NAGS

Score below 0.1, mostly text-mined (85):
- ALB (albumin)
- S100B (S100 calcium binding protein B)
- TNF (tumor necrosis factor)
- BCHE (butyrylcholinesterase)
- BDNF (brain derived neurotrophic factor)
- CSF2 (colony stimulating factor 2)
- ENO2 (enolase 2)
- LAMC2 (laminin subunit gamma 2)
- BTBD8 (BTB domain containing 8)
- COMT (catechol-O-methyltransferase)
- IL1B (interleukin 1 beta)
- ACHE (acetylcholinesterase (Yt blood group))
- AMBP (alpha-1-microglobulin/bikunin precursor)
- HCRT (hypocretin neuropeptide precursor)
- IL2 (interleukin 2)
- IL10 (interleukin 10)
- MTNR1B (melatonin receptor 1B)
- NEFL (neurofilament light chain)
- CCL2 (C-C motif chemokine ligand 2)
- CIT (citron rho-interacting serine/threonine kinase)
- AGT (angiotensinogen)
- AZGP1 (alpha-2-glycoprotein 1, zinc-binding)
- BCS1L (BCS1 ubiquinol-cytochrome c reductase complex chaperone)
- CD19 (CD19 molecule)
- CYP3A4 (cytochrome P450 family 3 subfamily A member 4)
- CYP3A5 (cytochrome P450 family 3 subfamily A member 5)
- EEF1A2 (eukaryotic translation elongation factor 1 alpha 2)
- FCGR3A (Fc gamma receptor IIIa)
- FCGR3B (Fc gamma receptor IIIb)
- GABBR1 (gamma-aminobutyric acid type B receptor subunit 1)
- GFAP (glial fibrillary acidic protein)
- GCLC (glutamate-cysteine ligase catalytic subunit)
- GRIN2B (glutamate ionotropic receptor NMDA type subunit 2B)
- NR3C1 (nuclear receptor subfamily 3 group C member 1)
- HTR1A (5-hydroxytryptamine receptor 1A)
- HTR2C (5-hydroxytryptamine receptor 2C)
- IL6R (interleukin 6 receptor)
- IL17A (interleukin 17A)
- IL18 (interleukin 18)
- CXCL10 (C-X-C motif chemokine ligand 10)
- LBP (lipopolysaccharide binding protein)
- LEP (leptin)
- LGALS3 (galectin 3)
- LRP2 (LDL receptor related protein 2)
- NPPB (natriuretic peptide B)
- ABCB1 (ATP binding cassette subfamily B member 1)
- PIK3CA (phosphatidylinositol-4,5-bisphosphate 3-kinase catalytic subunit alpha)
- PIK3CB (phosphatidylinositol-4,5-bisphosphate 3-kinase catalytic subunit beta)
- PIK3CD (phosphatidylinositol-4,5-bisphosphate 3-kinase catalytic subunit delta)
- PIK3CG (phosphatidylinositol-4,5-bisphosphate 3-kinase catalytic subunit gamma)
- S100A12 (S100 calcium binding protein A12)
- CCL4 (C-C motif chemokine ligand 4)
- SOAT1 (sterol O-acyltransferase 1)
- TCF21 (transcription factor 21)
- TXN (thioredoxin)
- UCHL1 (ubiquitin C-terminal hydrolase L1)
- UGCG (UDP-glucose ceramide glucosyltransferase)
- TNFSF14 (TNF superfamily member 14)
- PER2 (period circadian regulator 2)
- ADIPOQ (adiponectin, C1Q and collagen domain containing)
- ABCG2 (ATP binding cassette subfamily G member 2 (JR blood group))
- ADAMTS2 (ADAM metallopeptidase with thrombospondin type 1 motif 2)
- CCL4L2 (C-C motif chemokine ligand 4 like 2)
- THOC1 (THO complex subunit 1)
- RRAGA (Ras related GTP binding A)
- FGL2 (fibrinogen like 2)
- WDHD1 (WD repeat and HMG-box DNA binding protein 1)
- CNOT1 (CCR4-NOT transcription complex subunit 1)
- MCF2L (MCF.2 cell line derived transforming sequence like)
- CD2AP (CD2 associated protein)
- PLA2G15 (phospholipase A2 group XV)
- ACSS2 (acyl-CoA synthetase short chain family member 2)
- CCL28 (C-C motif chemokine ligand 28)
- PELI1 (pellino E3 ubiquitin protein ligase 1)
- CORO7 (coronin 7)
- SARNP (SAP domain containing ribonucleoprotein)
- ACCS (1-aminocyclopropane-1-carboxylate synthase homolog (inactive))
- PRDM6 (PR/SET domain 6)
- NLRP3 (NLR family pyrin domain containing 3)
- GRIN3A (glutamate ionotropic receptor NMDA type subunit 3A)
- SASS6 (SAS-6 centriolar assembly protein)
- NLRP6 (NLR family pyrin domain containing 6)
- CCL4L1 (C-C motif chemokine ligand 4 like 1)
- PSS (Potocki-Shaffer syndrome)
- RN7SL263P (RNA, 7SL, cytoplasmic 263, pseudogene)

Disease: Delirium
UMLS: C0011206
